# negative regulation of RNA catabolic process

Organism: Canis lupus familiaris
Source: Gene Ontology annotations
Aspect: biological process
Evidence codes: IBA biological aspect of ancestor; IEA electronic annotation

Any process that stops, prevents or reduces the frequency, rate or extent of RNA catabolic process.

Genes annotated directly (1):
- NRDE2 (NRDE-2, necessary for RNA interference, domain containing): involved in, IBA; IEA

Further genes annotated to more specific terms (58):
- TENT5B (terminal nucleotidyltransferase 5B)
- HNRNPD (heterogeneous nuclear ribonucleoprotein D)
- TRAF3IP2 (TRAF3 interacting protein 2)
- LOC480466 (ELAV-like protein 1)
- LARP1B (La ribonucleoprotein 1B)
- MYD88 (MYD88 innate immune signal transduction adaptor)
- TRDMT1 (tRNA aspartic acid methyltransferase 1)
- DKC1 (dyskerin pseudouridine synthase 1)
- RBM24 (RNA binding motif protein 24)
- NAF1 (nuclear assembly factor 1 ribonucleoprotein)
- RNH1 (ribonuclease/angiogenin inhibitor 1)
- TENT4A (terminal nucleotidyltransferase 4A)
- LRPPRC (leucine rich pentatricopeptide repeat containing)
- LOC100683619 (nucleolar protein of 40 kDa-like)
- TOB1 (transducer of ERBB2, 1)
- TENT4B (terminal nucleotidyltransferase 4B)
- TENT5D (terminal nucleotidyltransferase 5D)
- METTL4 (methyltransferase 4, N6-adenosine)
- DND1 (DND microRNA-mediated repression inhibitor 1)
- ELAVL4 (ELAV like RNA binding protein 4)
- ANGEL2 (angel homolog 2)
- DHX34 (DExH-box helicase 34)
- A0A8I3RTP6
- LARP1 (La ribonucleoprotein 1, translational regulator)
- E2F1 (E2F transcription factor 1)
- TENT5A (terminal nucleotidyltransferase 5A)
- AXIN2 (axin 2)
- BOLL (boule homolog, RNA binding protein)
- VIP (vasoactive intestinal peptide)
- TRAF5 (TNF receptor associated factor 5)
- EIF4ENIF1 (eukaryotic translation initiation factor 4E nuclear import factor 1)
- TENT5C (terminal nucleotidyltransferase 5C)
- DAZL (deleted in azoospermia like)
- RBM47 (RNA binding motif protein 47)
- NOCT (nocturnin)
- DHX9 (DExH-box helicase 9)
- PRRC2A (proline rich coiled-coil 2A)
- GDNF (glial cell derived neurotrophic factor)
- ADARB2 (adenosine deaminase RNA specific B2 (inactive))
- PKP1 (plakophilin 1)
- TENT2 (terminal nucleotidyltransferase 2)
- ELAVL1 (ELAV like RNA binding protein 1)
- IKBKE (inhibitor of nuclear factor kappa B kinase subunit epsilon)
- HNRNPAB (heterogeneous nuclear ribonucleoprotein A/B)
- METTL3 (methyltransferase 3, N6-adenosine-methyltransferase complex catalytic subunit)
- DHX36 (DEAH-box helicase 36)
- IGF2BP1 (insulin like growth factor 2 mRNA binding protein 1)
- QKI (QKI, KH domain containing RNA binding)
- TRAF2 (TNF receptor associated factor 2)
- MEIOC (meiosis specific with coiled-coil domain)
- CSDE1 (cold shock domain containing E1)
- METTL14 (methyltransferase 14, N6-adenosine-methyltransferase non-catalytic subunit)
- FBLL1 (fibrillarin like rRNA 2'-O-methyltransferase 1)
- SYNCRIP (synaptotagmin binding cytoplasmic RNA interacting protein)
- THRAP3 (thyroid hormone receptor associated protein 3)
- IGF2BP3 (insulin like growth factor 2 mRNA binding protein 3)
- ZFP36 (ZFP36 ring finger protein)
- ZCCHC17 (zinc finger CCHC-type containing 17)

Identifier: GO:1902369
Synonyms: down regulation of RNA breakdown; down regulation of RNA catabolic process; down regulation of RNA catabolism; down regulation of RNA degradation; down-regulation of RNA breakdown; down-regulation of RNA catabolic process
Parent terms: is a negative regulation of catabolic process; is a negative regulation of RNA metabolic process
Regulates: negatively regulates RNA catabolic process
Child terms with annotated genes: negative regulation of mitochondrial RNA catabolic process (1); RNA stabilization (51); negative regulation of tRNA catabolic process (2); negative regulation of mRNA catabolic process (48); negative regulation of miRNA catabolic process (2)
